Relations of Homo sapiens DNAJB1 in MSigDB transcription factor motif sets, through Pathway Commons

DNAJB1 has its expression controlled by ELK1; HSF1; HSF2; MAZ; MYB; TFCP2.